Set: abnormal chromosome stability
Species: Mus musculus (genes given as human orthologs)
Database: Harmonizome dataset MPO Gene-Phenotype Associations
Description: anomaly in the probability that whole chromosomes or pieces of chromosomes are gained or lost during cell division, resulting in an imbalance in the number of chromosomes per cell (aneuploidy) and an reduced rate of loss of heterozygosity (Mammalian Phenotype Ontology, MP_0010094)
Link: http://www.informatics.jax.org/searches/Phat.cgi?id=MP:0010094
Set type: phenotype
Association: gene-phenotype associations from phenotyping studies of knockout mice
Measurement: association by various assays depending on phenotype

Genes (149):
- PARP1 (poly(ADP-ribose) polymerase 1)
- LATS2 (large tumor suppressor kinase 2)
- NBEAL2 (neurobeachin like 2)
- TREX1 (three prime repair exonuclease 1)
- MARCHF5 (membrane associated ring-CH-type finger 5)
- LSM10 (LSM10, U7 small nuclear RNA associated)
- BLM (BLM RecQ like helicase)
- TERF2IP (TERF2 interacting protein)
- CUL4A (cullin 4A)
- MCM2 (minichromosome maintenance complex component 2)
- GRIN1 (glutamate ionotropic receptor NMDA type subunit 1)
- CTC1 (CST telomere replication complex component 1)
- ATAD5 (ATPase family AAA domain containing 5)
- MDC1 (mediator of DNA damage checkpoint 1)
- AURKA (aurora kinase A)
- ANXA7 (annexin A7)
- BBX (BBX high mobility group box domain containing)
- USP44 (ubiquitin specific peptidase 44)
- SCIMP (SLP adaptor and CSK interacting membrane protein)
- IRF1 (interferon regulatory factor 1)
- NCAPH (non-SMC condensin I complex subunit H)
- ASXL1 (ASXL transcriptional regulator 1)
- DHRS2 (dehydrogenase/reductase 2)
- PMS2 (PMS1 homolog 2, mismatch repair system component)
- RAD18 (RAD18 E3 ubiquitin protein ligase)
- THEMIS2 (thymocyte selection associated family member 2)
- POLQ (DNA polymerase theta)
- MAD2L1 (mitotic arrest deficient 2 like 1)
- MYSM1 (Myb like, SWIRM and MPN domains 1)
- MAD2L2 (mitotic arrest deficient 2 like 2)
- FANCA (FA complementation group A)
- GIT2 (GIT ArfGAP 2)
- ZC3HC1 (zinc finger C3HC-type containing 1)
- PLXNB2 (plexin B2)
- XRCC2 (X-ray repair cross complementing 2)
- DUSP4 (dual specificity phosphatase 4)
- DYNLL1 (dynein light chain LC8-type 1)
- HUS1 (HUS1 checkpoint clamp component)
- MAB21L4 (mab-21 like 4)
- MED22 (mediator complex subunit 22)
- NPM1 (nucleophosmin 1)
- PLIN2 (perilipin 2)
- NBN (nibrin)
- XRCC4 (X-ray repair cross complementing 4)
- PDS5B (PDS5 cohesin associated factor B)
- MCM3 (minichromosome maintenance complex component 3)
- MRE11 (MRE11 double strand break repair nuclease)
- AMPD3 (adenosine monophosphate deaminase 3)
- H2AX (H2A.X variant histone)
- MCM9 (minichromosome maintenance 9 homologous recombination repair factor)
- ATM (ATM serine/threonine kinase)
- CENPE (centromere protein E)
- MCM6 (minichromosome maintenance complex component 6)
- SMC3 (structural maintenance of chromosomes 3)
- NEK7 (NIMA related kinase 7)
- MIER1 (MIER1 transcriptional regulator)
- EEF1A2 (eukaryotic translation elongation factor 1 alpha 2)
- DNA2 (DNA replication helicase/nuclease 2)
- MUS81 (MUS81 structure-specific endonuclease subunit)
- POLR3F (RNA polymerase III subunit F)
- TERC (telomerase RNA component)
- XRCC5 (X-ray repair cross complementing 5)
- DSCC1 (DNA replication and sister chromatid cohesion 1)
- RPGRIP1L (RPGRIP1 like)
- CTCF (CCCTC-binding factor)
- PINX1 (PIN2 (TERF1) interacting telomerase inhibitor 1)
- FAM107B (family with sequence similarity 107 member B)
- AMOTL1 (angiomotin like 1)
- RAG1 (recombination activating 1)
- MCM8 (minichromosome maintenance 8 homologous recombination repair factor)
- ALDH18A1 (aldehyde dehydrogenase 18 family member A1)
- SLX4 (SLX4 structure-specific endonuclease subunit)
- CDK5RAP2 (CDK5 regulatory subunit associated protein 2)
- TP63 (tumor protein p63)
- FANCG (FA complementation group G)
- ESCO1 (establishment of sister chromatid cohesion N-acetyltransferase 1)
- KLK9 (kallikrein related peptidase 9)
- REV3L (REV3 like, DNA directed polymerase zeta catalytic subunit)
- ASZ1 (ankyrin repeat, SAM and basic leucine zipper domain containing 1)
- CHFR (checkpoint with forkhead and ring finger domains)
- PNPO (pyridoxamine 5'-phosphate oxidase)
- NHEJ1 (non-homologous end joining factor 1)
- RECQL (RecQ like helicase)
- SETD5 (SET domain containing 5)
- SLX1A (structure-specific endonuclease subunit SLX1A)
- ZNF367 (zinc finger protein 367)
- RNF8 (ring finger protein 8)
- TRIM66 (tripartite motif containing 66)
- ATR (ATR checkpoint kinase)
- RNF10 (ring finger protein 10)
- LIG1 (DNA ligase 1)
- KAZN (kazrin, periplakin interacting protein)
- CDCA8 (cell division cycle associated 8)
- AICDA (activation induced cytidine deaminase)
- FOXN1 (forkhead box N1)
- EPS15 (epidermal growth factor receptor pathway substrate 15)
- USP1 (ubiquitin specific peptidase 1)
- TERT (telomerase reverse transcriptase)
- JMJD1C (jumonji domain containing 1C)
- SMC1A (structural maintenance of chromosomes 1A)
- SGO1 (shugoshin 1)
- UIMC1 (ubiquitin interaction motif containing 1)
- PARP2 (poly(ADP-ribose) polymerase 2)
- DLG4 (discs large MAGUK scaffold protein 4)
- FUS (FUS DNA/RNA binding protein)
- ABCB6 (ATP binding cassette subfamily B member 6 (LAN blood group))
- TBC1D10A (TBC1 domain family member 10A)
- TP53 (tumor protein p53)
- MBD1 (methyl-CpG binding domain protein 1)
- NABP2 (nucleic acid binding protein 2)
- RNF168 (ring finger protein 168)
- MCPH1 (microcephalin 1)
- MCM7 (minichromosome maintenance complex component 7)
- HMGB1 (high mobility group box 1)
- MCM4 (minichromosome maintenance complex component 4)
- SMARCAL1 (SNF2 related chromatin remodeling annealing helicase 1)
- EXO1 (exonuclease 1)
- COPS5 (COP9 signalosome subunit 5)
- HDAC1 (histone deacetylase 1)
- RETREG3 (reticulophagy regulator family member 3)
- BUB1 (BUB1 mitotic checkpoint serine/threonine kinase)
- FAHD2B (fumarylacetoacetate hydrolase domain containing 2B)
- MET (MET proto-oncogene, receptor tyrosine kinase)
- DCLRE1C (DNA cross-link repair 1C)
- MIR155 (microRNA 155)
- ADAR (adenosine deaminase RNA specific)
- CPAP (centrosome assembly and centriole elongation protein)
- RPA1 (replication protein A1)
- FANCC (FA complementation group C)
- SIRT6 (sirtuin 6)
- POLB (DNA polymerase beta)
- BUB1B (BUB1 mitotic checkpoint serine/threonine kinase B)
- CCDC137 (coiled-coil domain containing 137)
- LSM11 (LSM11, U7 small nuclear RNA associated)
- TYR (tyrosinase)
- CYP20A1 (cytochrome P450 family 20 subfamily A member 1)
- BRCA2 (BRCA2 DNA repair associated)
- LIG4 (DNA ligase 4)
- MAP2K2 (mitogen-activated protein kinase kinase 2)
- VCF1 (VCP nuclear cofactor family member 1)
- PRMT7 (protein arginine methyltransferase 7)
- RGCC (regulator of cell cycle)
- PRMT1 (protein arginine methyltransferase 1)
- MYC (MYC proto-oncogene, bHLH transcription factor)
- KIF21B (kinesin family member 21B)
- TP53BP1 (tumor protein p53 binding protein 1)
- ESCO2 (establishment of sister chromatid cohesion N-acetyltransferase 2)
- RCOR2 (REST corepressor 2)
- RECQL4 (RecQ like helicase 4)
